# aminoacyl-tRNA ligase activity

Organism: Saccharomyces cerevisiae S288C
Source: Gene Ontology annotations
Aspect: molecular function
Evidence codes: IDA direct assay; IEA electronic annotation

Catalysis of the formation of aminoacyl-tRNA from ATP, amino acid, and tRNA with the release of diphosphate and AMP.

Genes annotated directly (1):
- HTS1 (histidine--tRNA ligase): enables, IDA PMID:16741232

Genes annotated directly: enables, IEA (34):
AIM10 ALA1 CDC60 CRS1 DED81 DIA4 DPS1 FRS2 GLN4 GRS2 GUS1 ILS1 ISM1 KRS1 MES1 MSD1 MSE1 MSF1 MSK1 MSM1 MSR1 MST1 MSW1 MSY1 NAM2
SES1 SLM5 THS1 TYS1 VAS1 WRS1 YDR341C YHR020W YNL040W

Further genes annotated to more specific terms (2):
- FRS1 (phenylalanine--tRNA ligase subunit beta)
- GRS1 (glycine--tRNA ligase)

Identifier: GO:0004812
Synonyms: aminoacyl-tRNA synthetase activity
Parent terms: is a ligase activity, forming carbon-oxygen bonds; is a catalytic activity, acting on a tRNA
Child terms with annotated genes: alanine-tRNA ligase activity (1); arginine-tRNA ligase activity (2); aspartate-tRNA ligase activity (2); asparagine-tRNA ligase activity (2); cysteine-tRNA ligase activity (1); glutamate-tRNA ligase activity (2); glutamine-tRNA ligase activity (1); glycine-tRNA ligase activity (2); histidine-tRNA ligase activity (1); isoleucine-tRNA ligase activity (2); leucine-tRNA ligase activity (2); lysine-tRNA ligase activity (2); methionine-tRNA ligase activity (2); phenylalanine-tRNA ligase activity (3); proline-tRNA ligase activity (2); serine-tRNA ligase activity (2); threonine-tRNA ligase activity (2); tryptophan-tRNA ligase activity (2); tyrosine-tRNA ligase activity (2); valine-tRNA ligase activity (1)
